Organism: Drosophila melanogaster
Source: Alliance of Genome Resources curated wild-type expression

Genes expressed here (2):
- CG10527 (uncharacterized protein): (adult stage, immunohistochemistry) PMID:20833126
- eIF4E1 (eukaryotic translation initiation factor 4E1): (adult stage, immunohistochemistry) PMID:25849588; (spermatogenesis, immunohistochemistry) PMID:25849588

Further genes annotated to more specific terms (3):
- elfless (elfless)
- Vrp1 (Verprolin 1)
- Nep2 (Neprilysin 2)

Structure: spermatid cyst cell
Cyst cell of a spermatid cyst.
Identifier: FBbt:00057008
Parent terms: is a cyst cell of testis; part of spermatid cyst
Child terms with annotated genes: head cyst cell (1); tail cyst cell (2)
